Compound: amantadine
Species: Homo sapiens
Database: DSigDB
Evidence: approved drug, PubChem bioassay activity

Targets (1):
- SLC47A1 (solute carrier family 47 member 1): IC50 37.8 uM
